Organism: Mus musculus
Source: CellMarker 2.0
Tissue: Brain
Condition: normal

Marker genes (1):
- Pdgfra (platelet derived growth factor receptor, alpha polypeptide): experiment (PMID 33243861)

Cell type: Immature oligodendrocyte precursor cell, Brain
Papers: In vivo Perturb-Seq reveals neuronal and glial abnormalities associated with autism risk genes. Science (New York, N.Y.) 2020 (PMID 33243861)
